# Cyclic thrombocytopenia

Organism: Homo sapiens
Source: Enrichr library Rare Diseases GeneRIF Gene Lists
Set type: genes associated with a disease
Resource: https://www.ncbi.nlm.nih.gov/gene/about-generif

Genes (10):
MYD88, CASP3, GP6, CD40LG, G6PC3, VIPR1, PRKACG, TLR4, VEGFA, CFH
